# mc2

Organism: Caenorhabditis elegans
Source: Alliance of Genome Resources curated wild-type expression

marginal cell, type 2.

Genes expressed here (13):
- eat-5 (Innexin eat-5): (Nematoda Life Stage, in situ reporter) PMID:19621339
- cyp-33E2 (CYtochrome P450 family): (Nematoda Life Stage, in situ reporter) PMID:21309752
- smf-2 (NRAMP-like transporter smf-2): (Nematoda Life Stage, in situ reporter) PMID:19924247
- pax-1 (Paired box protein 1 homolog): (Nematoda Life Stage, in situ reporter) PMID:24039608
- lam-3 (Laminin subunit alpha lam-3): (Nematoda Life Stage, in situ reporter) PMID:12783803
- inx-6 (Innexin-6): (Nematoda Life Stage, in situ reporter) PMID:19621339
- nas-6 (Metalloendopeptidase;Zinc metalloproteinase nas-6): (Nematoda Life Stage, in situ reporter) PMID:20109220; (Nematoda Life Stage, in situ reporter) PMID:38105444
- inx-10 (Innexin;Innexin-10): (Nematoda Life Stage, in situ reporter) PMID:19621339
- ooc-5 (Torsin-like protein): (Nematoda Life Stage, in situ reporter) PMID:24098140
- cdh-10 (Cadherin domain-containing protein): (Nematoda Life Stage, in situ reporter) PMID:11997343
- smoc-1 (Thyroglobulin type-1 domain-containing protein): (adult Ce, in situ reporter) PMID:30518528; (larva Ce, in situ reporter) PMID:30518528
- ilys-1 (lysozyme): (Nematoda Life Stage, in situ reporter) PMID:27525822
- ilys-3 (Invertebrate-type lysozyme 3): (Nematoda Life Stage, in situ reporter) PMID:27525822

Further genes annotated to more specific terms (1):
- glna-1 (glutaminase)

Identifier: WBbt:0003708
Parent terms: is a marginal cell; part of terminal bulb
Child terms with annotated genes: mc2V (1); mc2DR (1); mc2DL (1)
